GO term: uracil DNA N-glycosylase activity
Species: Escherichia coli K-12
Database: Gene Ontology annotations
Description: Catalysis of the cleavage of the N-C1' glycosidic bond between the damaged DNA base and the deoxyribose sugar, releasing a free base and leaving an apyrimidinic (AP) site. Enzymes with this activity recognize and remove uracil bases in DNA that result from the deamination of cytosine or the misincorporation of dUTP opposite an adenine.
Identifier: GO:0004844
Synonyms: uracil-DNA glycosylase activity
Parent terms: is a deaminated base DNA N-glycosylase activity
Aspect: molecular function
Evidence codes: IBA biological aspect of ancestor; IDA direct assay; IEA electronic annotation; IMP mutant phenotype

Genes annotated directly (4):
- lhr (ATP-dependent helicase Lhr): enables, IDA PMID:37452011; IMP PMID:37452011; IEA
- mug (stationary phase mismatch/uracil DNA glycosylase): enables, IBA
- nth (endonuclease III): enables, IDA PMID:30590231
- ung (uracil-DNA glycosylase): enables, IDA PMID:324994; IEA; IBA
